# congenital myasthenic syndrome 16

Organism: Homo sapiens
Source: Rat Genome Database disease ontology annotations
Evidence codes: IAGP association of genotype and phenotype

A congenital myasthenic syndrome that has material basis in heterozygous or homozygous mutation in the SCN4A gene on chromosome 17q23.

Genes annotated directly (2):
- RANBP2 (RAN binding protein 2): IAGP from ClinVar PMID:25741868
- SCN4A (sodium voltage-gated channel alpha subunit 4): IAGP from ClinVar; IAGP from OMIM; IAGP from ClinVar PMID:10534266; 21 more

Identifier: DOID:0110682
Synonyms: CMS16; congenital myasthenic syndrome, acetazolamide-responsive; myasthenic syndrome due to mutation in SCN4A
Parent terms: is a autosomal recessive disease; is a congenital myasthenic syndrome
